# positive regulation of pigment cell differentiation

Organism: Sus scrofa
Source: Gene Ontology annotations
Aspect: biological process
Evidence codes: ISS sequence or structural similarity

Any process that activates or increases the frequency, rate or extent of pigment cell differentiation.

Genes annotated directly (1):
- BLOC1S5 (biogenesis of lysosomal organelles complex 1 subunit 5): involved in, ISS

Identifier: GO:0050942
Synonyms: up regulation of pigment cell differentiation; up-regulation of pigment cell differentiation; upregulation of pigment cell differentiation
Parent terms: is a positive regulation of cell differentiation; is a positive regulation of developmental pigmentation; is a regulation of pigment cell differentiation
Regulates: positively regulates pigment cell differentiation
